# retrograde transport, endosome to Golgi

Organism: Rattus norvegicus
Source: Gene Ontology annotations
Aspect: biological process
Evidence codes: IBA biological aspect of ancestor; IDA direct assay; IEA electronic annotation; ISO sequence orthology; ISS sequence or structural similarity

The directed movement of membrane-bounded vesicles from endosomes back to the trans-Golgi network where they are recycled for further rounds of transport.

Genes annotated directly (18):
- Vps29 (VPS29 retromer complex component): involved in, IEA; IBA
- Vps51 (VPS51 subunit of GARP complex): acts upstream of or within, ISO | involved in, IBA; IEA; ISO
- Snx1 (sorting nexin 1): involved in, ISS; IBA; IEA; ISO
- Arl1 (ARF like GTPase 1): involved in, ISS; ISO
- Vps26a (VPS26 retromer complex component A): acts upstream of or within, ISO | involved in, ISS; IBA; ISO
- Snx8 (sorting nexin 8): involved in, IEA
- Rab29 (RAB29, member RAS oncogene family): involved in, ISS; IEA; ISO
- Plekha3 (pleckstrin homology domain containing A3): involved in, IEA
- Tmem87a (transmembrane protein 87A): acts upstream of or within, ISO | involved in, IBA
- Spag9 (sperm associated antigen 9): acts upstream of or within, ISO
- Tbc1d23 (TBC1 domain family, member 23): involved in, IEA; IBA; ISO
- Stx6 (syntaxin 6): involved in, IDA PMID:30962439; IBA; IEA; ISO
- Tmem87b (transmembrane protein 87B): acts upstream of or within, ISO | involved in, IBA
- Plekhj1 (pleckstrin homology domain containing J1): involved in, IEA
- Erc1 (ELKS/RAB6-interacting/CAST family member 1): acts upstream of or within, ISO | involved in, ISS
- Vamp3 (vesicle-associated membrane protein 3): involved in, ISS; ISO
- Ap1s1 (adaptor related protein complex 1 subunit sigma 1): acts upstream of or within, ISO
- Vps54 (VPS54 subunit of GARP complex): acts upstream of or within, ISO | involved in, IEA; IBA

Genes annotated directly: involved in, ISO (18):
Magel2, Stx5, Tbc1d10c, Arfrp1, Ric1, Cltc, Dctn1, Dennd2a, Snx2, Tbc1d17, Pikfyve, Gcc2, Rnf126, Cln5, Baiap3, Rab7a, Gosr1, Tbc1d10a

Genes annotated directly: involved in, IEA; ISO (12):
- Tmf1 (TATA element modulatory factor 1)
- Snx6 (sorting nexin 6)
- Ykt6 (YKT6 vesicular SNARE protein)
- Sorl1 (sortilin related receptor 1)
- Vps35 (VPS35 retromer complex component)
- Trim27 (tripartite motif-containing 27)
- Gbf1 (golgi brefeldin A resistant guanine nucleotide exchange factor 1)
- Gga1 (golgi associated, gamma adaptin ear containing, ARF binding protein 1)
- Rhobtb3 (Rho-related BTB domain containing 3)
- Stx16 (syntaxin 16)
- Vps53 (VPS53 subunit of GARP complex)
- Ankfy1 (ankyrin repeat and FYVE domain containing 1)

Genes annotated directly: involved in, IBA (13):
Wipf3 Rab9a Leprot Vti1b Snx32 Rab9b Rcsd1 Vps52 Slc66a2 Rab6b Leprotl1 Rab6a Dop1a

Genes annotated directly: involved in, IBA; IEA; ISO (6):
- Vps26b (VPS26 retromer complex component B)
- Snx5 (sorting nexin 5)
- Pheta2 (PH domain containing endocytic trafficking adaptor 2)
- Dennd5a (DENN domain containing 5A)
- Ube2o (ubiquitin-conjugating enzyme E2O)
- Rgp1 (RGP1 partner of RAB6A GEF complex)

Genes annotated directly: involved in, IBA; ISO (5):
- Tbc1d5 (TBC1 domain family, member 5)
- Pheta1 (PH domain containing endocytic trafficking adaptor 1)
- Tbc1d10b (TBC1 domain family, member 10b)
- Evi5 (ecotropic viral integration site 5)
- Bet1l (Bet1 golgi vesicular membrane trafficking protein-like)

Genes annotated directly: involved in, ISS; IBA; ISO (4):
Vti1a, Washc2c, Prepl, Washc1

Shown not to apply (1):
- Vps50 (VPS50 subunit of EARP/GARPII complex): involved in, ISS; ISO

Further genes annotated to more specific terms (16):
- Ap5z1 (adaptor related protein complex 5 subunit zeta 1)
- Arl8b (ARF like GTPase 8B)
- Bltp3b (bridge-like lipid transfer protein family member 3B)
- Ehd3 (EH-domain containing 3)
- Rab14 (RAB14, member RAS oncogene family)
- Rab4b (RAB4B, member RAS oncogene family)
- Rab7b (Rab7b, member RAS oncogene family)
- Rbsn (rabenosyn, RAB effector)
- Rufy1 (RUN and FYVE domain containing 1)
- Sgsm2 (small G protein signaling modulator 2)
- Snx3 (sorting nexin 3)
- Tbc1d14 (TBC1 domain family, member 14)
- Trappc10 (trafficking protein particle complex subunit 10)
- Trappc2b (trafficking protein particle complex 2B)
- Trappc2l (trafficking protein particle complex subunit 2L)
- Trappc9 (trafficking protein particle complex subunit 9)

Identifier: GO:0042147
Synonyms: retrograde (endosome to Golgi) transport
Parent terms: is a endosomal transport; is a cytosolic transport
Child terms with annotated genes: early endosome to Golgi transport (15); late endosome to Golgi transport (5); recycling endosome to Golgi transport (2)
